Regulator: RARG (retinoic acid receptor gamma)
Species: Homo sapiens
Database: RegNetwork

Targets (55):
ALPP AMH ARR3 BCL2 BGLAP CCND1 CDH13 CETP CRABP2 CYP19A1 CYP26A1 FBP2 FGFR1 GSTP1 HMGA1 IBSP ICAM1 IL2 INS ITGB1BP2 JUN KHSRP KLF5 MAP6 MAPK1
MIF NCOA1 NCOA3 NCOR1 NCOR2 NKX2-1 NR0B2 PLAAT4 PNRC1 PNRC2 POU1F1 PTHLH RARB RPE65 RXRA RXRB RXRG S100A8 S100A9 SERPINF1 SFTPB SLC5A5 SMAD3 SMARCA1 SMARCA2
TG TGM1 THBD THPO TPO
